# snRNA transcription by RNA polymerase III

Organism: Caenorhabditis elegans
Source: Gene Ontology annotations
Aspect: biological process
Evidence codes: IBA biological aspect of ancestor

The synthesis of small nuclear RNA (snRNA) from a DNA template by RNA Polymerase III (Pol III), originating at a Pol III promoter.

Genes annotated directly: involved in, IBA (9):
- snpc-1.1 (snRNA-activating protein complex subunit 1)
- snpc-1.3 (SNAPc (Small Nuclear RNA Activating Complex) homolog)
- snpc-3.4 (snRNA-activating protein complex subunit 3)
- snpc-3.2 (snRNA-activating protein complex subunit 3)
- snpc-4 (snRNA-activating protein complex subunit 4 homolog)
- snpc-1.2 (SNAPc (Small Nuclear RNA Activating Complex) homolog)
- rpc-2 (DNA-directed RNA polymerase subunit beta)
- snpc-1.4 (snRNA-activating protein complex subunit 1)
- snpc-3.1 (snRNA-activating protein complex subunit 3)

Identifier: GO:0042796
Synonyms: snRNA transcription from Pol III promoter; snRNA transcription from RNA polymerase III promoter
Parent terms: is a transcription by RNA polymerase III; is a snRNA transcription
